Organism: Rattus norvegicus
Source: Reactome, Enrichment Map gene sets
Note: members projected from human orthologs

Genes (60):
Abl1, Adm, Akt1, Anxa2, Calcrl, Calm3, Capn2, Capns1, Chuk, Gna11, Gnaq, Gnas, Gnb1, Gnb2, Gnb3, Gnb4, Gnb5, Gng10-ps1, Gng11, Gng12, Gng3, Gng4, Gng5, Gng7, Gng8,
Gngt1, Ikbkb, Ikbke, Ikbkg, Itga5, Itgav, Itgb1, Itgb3, Mapkap1, Mlst8, Mtor, Nos3, P2ry2, Pde4d, Pdpk1, Pkn2, Ppp2ca, Ppp2r1a, Ppp2r1b, Ppp2r2a, Prkaca, Prkacb, Prkar1a, Prkar1b, Prkar2a,
Prkar2b, Prr5, Ptk2, Ptpn1, Ramp2, Rictor, Stat1, Trpv4, Vcl, Yap1

Pathway: Cellular responses to mechanical stimuli
Identifier: 10184275
